# PMC5503541-oncotarget-08-38399-s003.docx-0-ARID2 ARID2

Organism: Homo sapiens
Source: Enrichr library Rummagene transcription factors
Set type: gene sets mined from supplementary tables of open-access papers
Resource: https://rummagene.com/

Genes (15):
- DUT (deoxyuridine triphosphatase)
- TENT2 (terminal nucleotidyltransferase 2)
- SUGP2 (SURP and G-patch domain containing 2)
- TAPBP (TAP binding protein)
- HNRNPLL (heterogeneous nuclear ribonucleoprotein L like)
- RAB8A (RAB8A, member RAS oncogene family)
- TRIM26 (tripartite motif containing 26)
- PSPC1 (paraspeckle component 1)
- MOV10 (Mov10 RNA helicase)
- LINS1 (lines homolog 1)
- ZNF267 (zinc finger protein 267)
- ATXN7L3B (ataxin 7 like 3B)
- SKA2 (spindle and kinetochore associated complex subunit 2)
- ZNF317 (zinc finger protein 317)
- DNMT1 (DNA methyltransferase 1)

Study: PMC5503541
